Medial geniculate complex, ventral part
Mus musculus (genes given as human orthologs), Harmonizome dataset Allen Brain Atlas Adult Mouse Brain Tissue Gene Expression Profiles

Set type: tissue
Association: gene-tissue associations by differential expression of gene across tissues
Measurement: gene expression by in situ hybridization

High expression (592):
IRF2, PGM5, GIP, IFIT2, AP3D1, REEP2, SIRAL2, SFMBT2, CTSF, TLE1, GABRA5, TNNT1, PEX26, GRXCR1, PSMD6, OR4K2, SF3B5, RPL11, EIF5A, SERPINB2, NLRP4, BCL7C, OSMR, MMGT1, ACOT1,
HAUS6, TDRD5, CPSF6, AMN, FGFBP3, PNPLA1, PCDHA2, TELO2, SHISA9, ARL1, WDR38, ZP3, UNC13C, ATM, PDXP, USP36, PPP1R27, NPAS4, FBXL8, MINDY3, GJB3, SLC35E4, TSPOAP1, SLC25A41, FUCA1,
ACOT4, TTC8, GGT7, SRA1, BTBD7, GRB14, NFKBIL1, DPH1, CCNO, PTPRE, TPRG1, SURF6, RSRC1, KRT12, CLK4, TNMD, MRI1, GPR3, SLAMF6, GHDC, HS2ST1, BTC, NDUFS3, CDNF, CKAP4,
LIN37, PABPC1, PJA2, SAA2-SAA4, GTF2F1, ERCC6L2, LAT, SCAF11, DLST, KLC3, MTCH1, TOMM6, TNFRSF25, PALM2AKAP2, SLC25A45, NUP37, GDAP2, CZIB, WFDC8, CEL, VPS72, USP51, CD93, GPC4, TRIM33,
FBXL21P, PTGIS, ZNF672, NANS, REV1, EEF1AKMT2, PKDREJ, MAP3K21, ARL6IP5, KRT27, TACC3, MAD2L1, HOXD4, LHX4, VSIG8, NEK1, COPS7B, PDCD1LG2, ACSM5, CLIP2, SPATA4, PRKD2, ZFAT, UHRF2, BTBD9,
IL9R, CCDC169-SOHLH2, CCDC121, CFAP70, UGT1A1, YBEY, DCAKD, FYCO1, PPM1M, SH3TC2, SCN8A, DDX46, GBP6, NBEA, ATF6, RAPGEF3, STK38, MDM4, MRPS11, SLC22A25, CDH9, POU4F3, CRISPLD1, BRAT1, TBC1D22A,
MRPS28, CTNND1, ST14, OR11A1, GNRH1, SLC13A3, KRT8, PRDM6, SH3BP5, TUSC1, PKIA, PHEX, SEPTIN5, UBALD2, KNL1, PRSS58, TRIM9, IL1R1, RRP9, DENND6A, PALLD, IRF6, FERMT1, BNIPL, LRRC7,
ZNF35, DIO2, NOP2, ST7, MFAP3, THPO, RHBG, CSTF1, MTFR1L, SLC71A2, TRMT44, GNAT1, MEF2A, NEDD9, RASL10A, KLHL25, SENP2, MFAP5, IL20RB, SLC44A5, DAB2, NYX, ERGIC1, NDUFS4, POLR3GL,
BAZ1B, SKA1, SEPTIN10, ETV2, FMO4, UGT2A1, MTA2, ABCE1, DNAJC28, IFT57, CLVS2, MTFP1, HDAC10, AGK, GNG5, PTPN3, MSANTD4, RPGRIP1, ITIH4, FAM110C, MMP2, TANC1, RRAS2, LY6G5B, SIPA1L3,
BLTP2, NSF, TDO2, ADARB2, MYCL, GRINA, BLOC1S4, CTDSP2, ARSB, GATA3, CTLA4, TRIM26, C1RL, C21orf91, EDARADD, SEC24D, NME4, HAUS5, RNF112, IL5, PPP6R3, SLC6A13, TBC1D14, OR2T8, RGS16,
NUP85, NOL4L, INPP4B, FKBP5, SPON1, RPL19, MED12, ELP2, LEMD2, SULT1B1, CHDH, CEP15, ADAMTS15, ELL3, MUSTN1, PIAS2, BHLHA9, KCNG3, GPR12, DNAJC5B, AK4, MYSM1, NR1I3, VANGL1, ZPLD1,
SLC22A6, NIM1K, PRKCD, HOXB4, RPS15A, CASZ1, GJC1, PROZ, SLC39A6, CYSLTR2, PKP2, SLF2, PLCZ1, RPL18A, EGR4, CRY1, CLPX, ADGRB3, SLC25A51, TSPAN14, TTI2, KCNC2, TRPA1, TXK, DGKA,
BANP, SEMA5A, ANKS1B, DUSP12, GJB2, AGFG1, RHOB, SEPTIN12, CDH5, SH3D19, RNF4, VPS18, ADGRF5, CRISP1, CCDC136, ZNF804A, PLEKHG1, COL1A2, MMD2, ADAMTS14, ZMAT4, BARX1, EFCC1, PRDM5, RNF19A,
SPAM1, RAP1GAP, SLC8B1, CCDC85A, BTBD6, TMEM52, RNF141, CRLF1, LILRA5, C9orf43, TCF7L2, LHFPL6, PEA15, ALG8, WHR1, IL18R1, AMER3, TLX3, YTHDF3, SUPT5H, SCARB1, BPIFB3, PWWP2A, BTNL2, RAB38,
CNOT3, RAB3IP, TTC19, ACTL9, TAB2, RAB37, CLPTM1L, SLC29A4, NT5C3B, AXDND1, VSX1, RAB11B, PSMC3, ARMH1, ARPC5L, TBCK, HENMT1, KCNU1, DNM1L, NOXRED1, AP3B2, SERPINB13, PRMT7, ASF1A, NCK1,
AIRIM, GLIS3, COG4, SEC23IP, DGKH, ABHD12B, AP1G1, DUSP18, AREL1, TIPE3, SUZ12, RGS14, AFAP1, WRN, NSMF, MB21D2, PPP2R5D, FBN1, TMEM61, SAMD7, PCP4, SYT9, SH3GL1, RECQL, NAA40,
SLC15A1, MS4A3, VGLL2, ADARB1, DENND2B, EML3, FUBP1, GPBP1, PCDHGA4, SLA2, RECQL5, NRAP, LZTR1, ZCCHC7, RASGRP4, MGME1, PPARD, CARMIL1, SELENBP1, CHST15, RFC2, NTNG1, STRA8, TSNAX, FOXD1,
BCL7A, SFSWAP, OR4Q3, KDM7A, HIC1, KLHL30, CPT1C, SLC24A3, CAPG, OR8H1, SPTLC2, IGF2, RNASE12, TSPYL1, EHD1, IRAG1, CCDC63, EGLN1, TAFA4, SGF29, NUP188, CREB5, TENT4A, NSMCE3, RTP2,
CACNA1C, ZC3H12A, WRAP73, CEP250, FAR2, TSPO2, SLC29A1, OR8I2, CFAP45, FBLN5, UCK2, CBX1, DSCC1, QRFP, CECR2, GABBR2, NSMCE4A, CLEC16A, HDAC1, ST6GALNAC3, TERB1, TMEM131, MRC1, IL10, HEPHL1,
MEGF9, CRYBB3, GPC1, ATP5F1D, ACOT8, SPN, CDON, PI4K2B, THRAP3, SLC23A2, MAPK14, RFT1, GPHA2, DIAPH3, MYOC, IFT56, ACTRT3, MVP, CYP7B1, OR6S1, ZNF384, SLC4A7, P2RX7, FYN, RGS8,
FCER1A, OTOP3, SAP18, MAGEB18, NUP35, PPP4R4, FGF21, MAP3K12, IL1RAP, ETS1, ZNF750, MAP3K6, RAB28, BOK, EIF3E, ORAI2, GRM1, RRAD, ZBTB38, LRRC39, MFSD2B, DSP, SLCO1B3, RAG1, RASA1,
NR2E3, CD28, GABRD, ERCC6L, STXBP6, TNRC6B, WNT9A, VSIG10, MCM2, CYB5R4, SHANK2, CUL1, XYLT2, HIGD1C, TWIST1, CRTC1, THOC1, OSBPL5, RAB11FIP5, RNF126, TAF9B, SERBP1, SASH1, ZNF292, RALGAPB,
IL12RB2, AP1S3, CCN5, B3GALT2, LRCOL1, PSME2, ADCY9, LEF1, GALNT17, SAMD5, ZBTB17, PLAU, ADAM2, JPH1, IQGAP2, NR3C2, DPAGT1, KCNC1, ANXA6, PDP1, NR4A3, EDAR, ATL3, ZDHHC12, RLIM,
MRPS24, CNOT8, MCAT, THBS3, MICALL1, PCGF6, LRG1, ASPSCR1, INSIG2, KCTD6, CACNA1G, ITIH2, ASTL, ZBTB6, CHCHD5, IP6K2, ZNF496

Low expression (630):
FPGS THUMPD2 CTDP1 ST6GALNAC4 FTMT DIO1 RUBCNL RNASEH1 ERVFRD-1 MINPP1 MYO10 STAMBPL1 ALOX5 TSC22D1 NDUFB4 NODAL LOC101929469 ELMOD2 TAS2R40 FCN1 TTC9C OR1D2 OR4N5 UBL5 CHAF1B
CPNE3 BEX3 P2RY14 SP8 DACH2 TIGD3 BEAN1 ZNF395 GREM1 HTATIP2 MTO1 NPB WDPCP CEACAM19 ZFAND2A NSUN6 ADORA3 EMILIN3 ZNF879 BMPR1B MCM3AP ATG7 THTPA EAF2 SMIM8
LIN28B DIPK2A TCF15 STK40 PILRB TMEM231 INHBE MRPS6 ITGA2B INO80C CLN6 SLC17A2 BBS5 BCLAF3 RALB CFTR STK11IP ATP1A1 XPNPEP2 DNMT3A ATP23 CIMAP1C GPR62 RPS27A STAG2
TAS2R16 GIMAP4 GARIN2 MMP7 PRPS2 KLK5 USP50 SOX5 ACP6 ANKFN1 GFI1 MIEN1 LIPH CCDC191 TTK RPGRIP1L F7 CRYBG2 PPIH TYW3 PCDHB14 CASC3 YARS2 ST6GALNAC1 PRMT3
LARS2 GRK4 CDKN1A BMP10 SMPDL3A XIRP2 PIGF ARTN FOXS1 CDKL4 TMEM132D GHRH TASP1 KATNBL1 DAND5 USO1 CAPSL RDH16 ARL6 RHBDL3 RPP21 ZNF799 DEPDC7 LETM2 WASF3
IRGC NMB PINX1 E2F3 SMIM5 SYNC TRPM5 CCNH SPECC1L NRG4 NKG7 ELF3 PLK3 ISG15 FCF1 ZMPSTE24 CAMKMT ERN1 LIMD1 MLANA C16orf54 ISG20 RBPJ AKR1D1 MAGEA11
BIRC5 LSG1 MIA DNAAF11 TAL2 SLC61A1 CCDC18 CYB561D2 KCTD8 CD3G HIBCH PRAP1 HILPDA MRPS2 CRYBA2 UPB1 CORIN DNAAF9 CDK15 RPS6KA6 FAM168B TMED3 TBC1D23 CIDEB CLEC5A
ZBTB41 KLHL14 H1-2 LSM10 LDLRAD4 AASS NPR3 EPOP PREX1 CYB5D1 DNAH6 TCP11L1 TNFRSF14 GSTCD ASB4 VRTN PNPLA5 CETN3 GULP1 PYY GTSE1 UBQLN2 SUSD3 ARFIP1 VAT1L
FHAD1 LRRC43 EDEM1 TMEM185A GPR75 ITFG2 TLX2 DNAAF5 HDAC3 NANOS3 CHSY3 FANCM ENSA GC ZBTB21 SPMAP2L ZBTB40 SPTSSB ATOX1 NPFF MRPS23 HCK PLG AVPR1A SRD5A3
LEO1 C20orf96 ITGA2 PSMD1 UTRN CDC50B GKAP1 CPXM1 METTL14 CCDC126 LRIF1 SAXO4 YES1 BPI DLX4 DMBX1 FEZF1 PADI4 CUL4A CAPZA3 SLC67A2 SPRR3 CNIH1 SGSM3 FAM78B
OR4K5 FAM181B LCORL MAB21L1 MGARP FANCD2 SLC5A1 SLC1A4 HIF1A VAMP5 MLF1 GOLGA5 HSPG2 UBE2V2 MOB3A TICRR SEL1L EMC6 OC90 TBX20 DYDC2 HOXB6 TAP1 TEX264 CD274
TMEM255B CLCC1 CMC2 PTGER1 ATP1B4 DPYSL2 LRRC27 TSPAN15 APOC2 DEPTOR NUDCD2 OR10S1 CCDC178 EBNA1BP2 ANKRD60 BSDC1 WDTC1 HSD3B2 NME5 SLC26A8 ACTBL2 SCAMP3 RNF38 CCDC122 TRMT11
ATP6AP1 GPR6 UBE2N MED23 SLC35F6 EPB41L5 CPNE1 VDR PPID PTGR1 DHX35 PITHD1 VAPA ALDH16A1 SCN9A SLC24A5 ZNF688 SCRN1 P2RX2 KLK14 DNAH5 LRRC73 ZNF503 CATSPER2 TSTD2
NCOA7 KLF11 TRARG1 HS3ST2 ANKS6 POU2AF3 DHX38 CDC34 OR7C1 DYNLT2B RD3 CD72 KBTBD12 HMGXB3 NAT10 CCDC116 ARID3A MAOB ALPG BPIFB1 GP1BA EEF1E1 TNPO1 PAK5 PSMD8
SOCS5 CNGA2 SLPI INCENP SNX13 BACE1 GATAD1 RFC3 RIDA CDC42BPG PSMF1 TRMT9B ERICH6B PSMB1 TMEM260 CFAP20 ZKSCAN5 ELAVL1 DNAJB7 SLC20A1 VCPKMT PPP2R2B BCAS2 CYP24A1 SNRPD3
GUCY2D GYS1 SLC5A2 GLB1L3 LYRM9 ETFRF1 TTC24 ENY2 TMTC3 TMEM62 ATP6V1A TRAPPC2 PATL1 AKR1B1 GPC2 LNPK ME2 CUL4B COL6A6 FGF23 TBX3 RASA2 SRBD1 SH2B2 TNFRSF10A
PIM3 MIGA1 MOSPD1 PPP1R3D COPS6 FBLN2 NT5DC1 ETFDH CCDC83 C4orf46 IFT27 CRTAM MAPK12 ZNF595 METTL1 CEBPG H1-3 DRC3 VPS35L NFKB2 DND1 LAMTOR1 HOXC13 PIK3CG ZNF518A
ITGAX NOG PRSS27 CLEC4A PDE6H PRPS1L1 CIMIP5 SEC24C ODAD3 CD226 HSP90B1 RHOQ KRT40 PATZ1 MTMR6 TOP2B CAMSAP3 KRT71 KNSTRN CHST10 ZC2HC1C ARL14 MMP27 MAP3K19 NR0B2
ZAN FIG4 SLC19A2 TTBK1 NCCRP1 PPP1R3F RIOX2 SERPINA5 COMMD10 ITPKC LIN54 CCDC38 N4BP3 SLC10A1 TCEA3 AMFR ZC3H12C SDF4 RPAP1 ACACB NME2 SERINC3 IDE SMIM14 TEX22
UGP2 ZNF628 PLET1 SLC71A1 C17orf58 PSMB4 TRPM7 MIA2 TEX35 SLC35A4 FOSL1 MTOR SLC7A5 HOXD8 SLC5A11 GABRR1 MAMSTR MSL1 NOP9 CD22 SLC7A13 G6PC2 CALML5 CDKAL1 PCNP
ASB9 DENND3 ANKS3 GJA8 FADS3 SCP2D1 TAS2R7 BIRC3 EFHD2 CHEK2 FOLR1 MMP1 SCGB3A2 SMPD1 ZNF407 SLC30A10 PSMG2 ATP7B TGFBR2 IARS2 ZNF266 HSD17B14 SLC22A24 PIERCE1 S100A8
CABCOCO1 COPS3 HERC4 OMG VPS29 GHRL PCLAF GABARAP STAT2 BCKDK CISD2 BRCA2 GINS1 DUSP13B LYG2 CA14 C2orf81 FMNL3 MED21 HACD1 ABHD11 IHO1 BET1 WNT16 NHLH1
PRKCI SNORC SLC16A5 SALL4 STXBP1 PATL2 SLC22A17 PHOX2A TMEM207 FCRL5 TPH1 CSN2 RNF115 TYW2 SELP TEX261 HIKESHI CEP89 NDUFC2 GPX2 CDK2AP1 PHB1 NAGK SCMH1 COX6A1
PRKCSH TNXB KCNJ14 LRRC36 BOLA1 ASB10 CHIA FANCD2OS GCH1 DYDC1 PPTC7 RBIS ZNF559-ZNF177 ZFP2 CFAP69 SUPT3H CD3E ANXA7 CPB1 AARSD1 ARHGEF11 SRR AAAS CSNK1G2 KCNT1
ATP6V1H RAB7B ADAM28 COPS5 HEXIM2 FBXL18 EFHC2 EPB41L1 CDC14A FABP1 CHST7 LSM3 RADX SRGAP3 BTRC KCNIP1 EPHB3 PCK1 RPS7 BFSP1 RB1CC1 MACROD1 PJVK ZNF408 SHISAL2B
CCDC54 BANF2 VEPH1 TOMM20 BBS10
